GO term: aryl hydrocarbon receptor complex
Species: Gallus gallus
Database: Gene Ontology annotations
Description: A protein complex that acts as an aryl hydrocarbon (Ah) receptor. Cytosolic and nuclear Ah receptor complexes have different subunit composition, but both contain the ligand-binding subunit AhR.
Identifier: GO:0034751
Synonyms: AhR complex; AHRC
Parent terms: is a signaling receptor complex; is a intracellular protein-containing complex
Child terms with annotated genes: nuclear aryl hydrocarbon receptor complex (2)
Aspect: cellular component
Evidence codes: IBA biological aspect of ancestor; IEA electronic annotation; ISS sequence or structural similarity

Genes annotated directly (1):
- HSP90AB1 (heat shock protein 90 alpha family class B member 1): part of, IEA; ISS

Genes annotated directly: part of, IBA (8):
AHR1A, AHR1B, AHR2, AHRR, ARNT, ARNT2, ARNTL, ARNTL2
